Yaba-like disease virus 110R protein (gene: 110R)
Homo sapiens, Enrichr library Virus-Host PPI P-HIPSTer 2020

Set type: human proteins that interact, or are predicted to interact, with a virus or viral protein
Resource: http://phipster.org/

Genes (55):
APP, ARRB2, ATM, BLM, BRCA1, BTAF1, CHD2, CHD3, DDX1, DDX21, DDX23, DDX27, DDX28, DDX3X, DDX41, DDX42, DDX47, DDX5, DDX50, DDX55, DDX59, DDX6, DHX9, EIF4A1, EIF4A2,
EIF4A3, EIF4G3, ELAVL1, ERCC6, GLE1, GRB2, HNRNPH1, HNRNPR, MAGOH, NUCLEOLIN, PABPC1, PDCD4, PKM, PSMD4, RB1, RBL1, RBL2, RECQL, SMARCA4, SMARCA5, SMARCAD1, STAT1, UBC, UBD, VCP,
YWHAB, YWHAE, YWHAG, YWHAQ, YWHAZ
